Organism: Danio rerio
Source: FishEnrichr library GO Biological Process GeneRIF Predicted zscore
Set type: genes predicted for the term from their co-expression with genes already linked to it

Genes (33):
appb asic1a atp6v0cb atp6v1b2b atp6v1h bag3 cap2 cdh5 celf2 clcn2b clstn1 dll4 eng flt1 heg1 hsp90aa1.2 kdr kif1b ldb2a lgr4 lurap1 msi2b npas4a nsfa scube1
sema6a slit2 snap25a spred2b tgfb1a tie1 tll1 unc45b

Set: endosome to lysosome transport (GO:0008333)
